GO term: chemokine (C-C motif) ligand 21 signaling pathway
Species: Mus musculus
Database: Gene Ontology annotations
Description: The series of molecular signals initiated by the binding of the C-C chemokine CCL21 to its receptor on the surface of a target cell, and ending with the regulation of a downstream cellular process, e.g. transcription.
Identifier: GO:0038116
Synonyms: CCL21-mediated signaling pathway; chemokine (C-C motif) ligand 21 signalling pathway
Parent terms: is a chemokine-mediated signaling pathway
Child terms with annotated genes: CCL21-activated CCR7 signaling pathway (3)
Aspect: biological process
Evidence codes: IMP mutant phenotype

Genes annotated directly (3):
- Ccl21a (C-C motif chemokine ligand 21 (serine)): involved in, IMP (occurs in T cell; part of cellular response to chemokine; part of positive regulation of T cell chemotaxis) PMID:27400149
- Oxsr1 (oxidative-stress responsive 1): involved in, IMP (occurs in T cell; part of cellular response to chemokine; part of positive regulation of T cell chemotaxis) PMID:27400149
- Wnk1 (WNK lysine deficient protein kinase 1): involved in, IMP (occurs in T cell; part of cellular response to chemokine; part of positive regulation of T cell chemotaxis) PMID:27400149

Further genes annotated to more specific terms (2):
- Ccl21b (C-C motif chemokine ligand 21B (leucine))
- Ccr7 (C-C motif chemokine receptor 7)
